# vascular smooth muscle cell of bladder, urinary bladder

Organism: Homo sapiens
Source: Human Reference Atlas ASCT+B tables
Organ: urinary bladder

Gene markers (3):
ADRA2A, ACTA2, MCAM

Located in: urinary bladder vasculature
